# MAP3K14 (mitogen-activated protein kinase kinase kinase 14)

Organism: Homo sapiens
Source: KEA3, PhosD.All library
Content: substrates predicted by PhosD

Predicted substrates (136):
CFLAR CAMK2D MYCN FYN PRKCZ MLXIPL PRKCB EIF2AK3 TP73 MAPK1 THOC1 MTPN SHANK1 ACVR1 MAP3K11 EGFR MYH9 ROCK1 HIF1A TP63 TGFBR1 TP53 ANKFY1 RPS6KA2 CAMK2A
REL MYLK2 DGKZ BCL3 STK38 SRPK1 CASP8 SYK MAP3K7 BCL10 CSF2RA HCK MAP2K1 NCOA3 MAP3K4 CAMK2B MALT1 CSF2RB CHUK FN1 VHL NFKB2 PYCARD CNTN2 PLK1
CSNK2A1 BIRC2 EDAR CHEK2 CASP10 ARRB2 MXD1 FLNA PRKCE TNFRSF1A DGKI CHEK1 BSG PRKCH HIF3A RIPK1 RELB STK16 AURKA GRK5 MAPK3 RIPK2 NLRP2 MAP3K14 PRKCA
AKT2 TBK1 BRAF GIT1 MLXIP MAP4K4 MTOR NLRP4 MAPK14 SRPK2 IKBKE FLNC MAP3K13 MXD4 KANK1 MAP3K8 NFKBIA L1CAM HLCS MAP2K4 RELA EPHA4 IRAK1 NOTCH3 EPAS1
BIRC3 MARK3 TGM2 KANK2 TNIK ATM JAK2 MYC NFKB1 AKT1 IKBKB NFKBIE ANKRD40 NFKBIB MAP3K3 NFKBIZ MAP3K1 RPS6KA1 MKNK2 PRKDC MNT CSNK1A1 SRC CARD11 EIF2AK2
CDK2 CARD9 NGFR CDKN2A PRKCI STAT3 MLX ABL1 PRKCQ PRKCD ABI3BP
